Isotretinoin
Homo sapiens, DSigDB

Evidence: approved drug, ChEMBL activity

Targets (2):
- VDR (vitamin D receptor): Potency 50118.7 nM
- THRB (thyroid hormone receptor beta): Potency 28183.8 nM; Potency 22387.2 nM
